TG(20:4(5Z,8Z,11Z,14Z)/o-18:0/18:4(6Z,9Z,12Z,15Z))
Homo sapiens, Harmonizome dataset HMDB Metabolites of Enzymes

Link: http://www.hmdb.ca/metabolites/HMDB54336
Set type: metabolite
Association: protein-metabolite associations by manual literature curation
Measurement: association by literature curation

Genes (34):
PNPLA4 SLC27A1 MGLL CPT1B APOE CES1 CEL CETP LIPF CPT1A PNLIPRP2 APOA4 PNLIPRP1 LIPG LIPC PNLIP CD36 MOGAT2 DGAT1 MTTP APOB LIPA CPT2 LPL APOA5
MOGAT1 PNPLA3 PLB1 P4HB APOA1 DGAT2 APOC3 LIPE MOGAT3
